Organism: Aspergillus nidulans FGSC A4
Source: Gene Ontology annotations
Aspect: cellular component
Evidence codes: IBA biological aspect of ancestor; IEA electronic annotation

Genes annotated directly (3):
- ANIA_04721 (putative RNA helicase-like splicing factor (HRH1)): part of, IEA
- ANIA_08001 (mRNA splicing protein YJU2): part of, IEA
- clf1 (protein clf1): part of, IBA; IEA

Genes annotated directly: part of, IBA (4):
syf1, cwc2, slt11, ANIA_01408

GO term: U2-type catalytic step 2 spliceosome
A spliceosomal complex that contains the U2, U5 and U6 snRNPs bound to a splicing intermediate in which the first catalytic cleavage of the 5' splice site has occurred. The precise subunit composition differs significantly from that of the catalytic step 1, or activated, spliceosome, and includes many proteins in addition to those found in the U2, U5 and U6 snRNPs.
Identifier: GO:0071007
Synonyms: major catalytic step 2 spliceosome
Parent terms: is a U2-type spliceosomal complex; is a catalytic step 2 spliceosome
